GO Molecular Function Annotations 2015
Organism: Homo sapiens
Source: Harmonizome

IMPDH1, IMPDH2 (imp dehydrogenase activity; Catalysis of the reaction: inosine 5'-phosphate + NAD+ + H2O = xanthosine 5'-phosphate + NADH + H+. (Gene Ontology, GO_0003938))
CHKA, CHKB, ETNK1, ETNK2 (ethanolamine kinase activity; Catalysis of the reaction: ATP + ethanolamine = ADP + 2 H(+) + phosphoethanolamine. (Gene Ontology, GO_0004305))
EDN1 (endothelin a receptor binding; Interacting selectively and non-covalently with an endothelin A receptor. (Gene Ontology, GO_0031707))
KLRD1, TAP1, TAP2 (mhc class ib protein binding; Interacting selectively and non-covalently with major histocompatibility complex class Ib molecules. (Gene Ontology, GO_0023029))
UHRF1 (hemi-methylated dna-binding; Interacting selectively and non-covalently with double-stranded hemi-methylated DNA at replication foci (one strand methylated, while the other strand is unmethylated). Methylation of cytosine or adenine in DNA is an important mechanism for establishing stable heritable epigenetic marks. (Gene Ontology, GO_0044729))
NKX3-1 (mads box domain binding; Interacting selectively and non-covalently with a MADS box domain, a protein domain that encodes the DNA-binding MADS domain. The MADS domain binds to DNA sequences of high similarity to the motif CC[A/T]6GG termed the CArG-box. MADS-domain proteins are generally transcription factors. The length of the MADS-box is in the range of 168 to 180 base pairs. (Gene Ontology, GO_0097162))
ATR, MSH2, MSH6, MUTYH, PCNA, TREX1 (mutlalpha complex binding; Interacting selectively and non-covalently with the mismatch repair complex MutLalpha. (Gene Ontology, GO_0032405))
NEDD4, PIN1 (phosphothreonine binding; Interacting selectively and non-covalently with a phosphorylated threonine residue within a protein. (Gene Ontology, GO_0050816))
BBS1, PTCH1, PTCH2 (smoothened binding; Interacting selectively and non-covalently with the smoothened (smo) protein, which interacts with patched to transmit hedgehog signals. (Gene Ontology, GO_0005119))
DDX3X (ctpase activity; Catalysis of the reaction: CTP + H2O = CDP + phosphate. May or may not be coupled to another reaction. (Gene Ontology, GO_0043273))
EPN3 (eh domain binding; Interacting selectively and non-covalently with an EH domain of a protein. The EH stand for Eps15 homology. This was originally identified as a motif present in three copies at the NH2-termini of Eps15 and of the related molecule Eps15R. (Gene Ontology, GO_1990175))
TAP2 (tapasin binding; Interacting selectively and non-covalently with tapasin, a member of the MHC class I loading complex which bridges the TAP peptide transporter to class I molecules. (Gene Ontology, GO_0046980))
MSH2, MSH3 (dinucleotide repeat insertion binding; Interacting selectively and non-covalently with double-stranded DNA containing a dinucleotide repeat insertion or a deletion resulting in unpaired dinucleotide repeats. (Gene Ontology, GO_0032181))
RHOQ (gbd domain binding; Interacting selectively and non-covalently with the GTPase protein binding domain (GDB) domain of a protein. The GBD is a short motif, including a minimum region of 16 amino acids, identified in proteins that bind to small GTPases such as Cdc42 and Rac. (Gene Ontology, GO_0032427))
CTNNB1 (euchromatin binding; Interacting selectively and non-covalently with euchromatin, a dispersed and relatively uncompacted form of chromatin. (Gene Ontology, GO_1990188))
TREH (trehalase activity; Catalysis of the hydrolysis of trehalose or a trehalose derivative. (Gene Ontology, GO_0015927))
ALOX5AP, OXER1, PPARG, S100A8, S100A9, STX3 (icosanoid binding; Interacting selectively and non-covalently with icosanoids, any C20 polyunsaturated fatty acids or their derivatives, including the leukotrienes and the prostanoids. (Gene Ontology, GO_0050542))
BMP10, CSRP3, KCNE1, MYOZ2, TTN (telethonin binding; Interacting selectively and non-covalently with telethonin, a protein found in the Z disc of striated muscle and which is a substrate of the titin kinase. (Gene Ontology, GO_0031433))
NR1H4 (chenodeoxycholic acid binding; Interacting selectively and non-covalently with chenodeoxycholic acid. (Gene Ontology, GO_1902122))
GCK, HK1, HK2, HK3, HKDC1 (fructokinase activity; Catalysis of the reaction: ATP + D-fructose = ADP + D-fructose 6-phosphate. (Gene Ontology, GO_0008865))
DGCR8, DROSHA (primary mirna binding; Interacting selectively and non-covalently with a primary microRNA (pri-miRNA) transcript, an RNA molecule that is processed into a short hairpin-shaped structure called a pre-miRNA and finally into a functional miRNA. Both double-stranded and single-stranded regions of a pri-miRNA are required for binding. (Gene Ontology, GO_0070878))
TREH (alpha,alpha-trehalase activity; Catalysis of the reaction: alpha,alpha-trehalose + H2O = 2 D-glucose. (Gene Ontology, GO_0004555))
STING1 (cyclic-gmp-amp binding; Interacting selectively and non-covalently with cyclic-GMP-AMP (cGAMP) cyclic nucleotide. (Gene Ontology, GO_0061507))
ADH4, ADH6, ADH7, PRKCE (ethanol binding; Interacting selectively and non-covalently with ethanol, CH(3)-CH(2)-OH. (Gene Ontology, GO_0035276))
TNFRSF10A, TNFRSF10B, TNFRSF10C, TNFRSF10D (trail binding; Interacting selectively and non-covalently with TRAIL (TNF-related apoptosis inducing ligand), a member of the tumor necrosis factor ligand family that rapidly induces apoptosis in a variety of transformed cell lines. (Gene Ontology, GO_0045569))
STXBP2 (syntaxin-3 binding; Interacting selectively and non-covalently with the SNAP receptor syntaxin-3. (Gene Ontology, GO_0030348))
ALDH1A1, AR, SHBG, TSPO (androgen binding; Interacting selectively and non-covalently with any androgen, male sex hormones. (Gene Ontology, GO_0005497))
KLHL20 (interferon binding; Interacting selectively and non-covalently with an interferon, a protein produced by the immune systems of many animals in response to a challenge by a foreign agent. (Gene Ontology, GO_0019961))
APOA5, APOB, FAF2, GPIHBP1, LRPAP1, PLIN5 (lipase binding; Interacting selectively and non-covalently with any lipase. (Gene Ontology, GO_0035473))
CITED1, CITED2, MED1, PROX1 (lbd domain binding; Interacting selectively and non-covalently with the LBD, the ligand binding domain found in nuclear receptors. In general, the LBDs consist of three layers comprised of twelve alpha-helices and several beta-strands that are organized around a lipophilic ligand-binding pocket. (Gene Ontology, GO_0050693))
